# SIX1 (SIX homeobox 1)

Organism: Homo sapiens
Source: ChEA3 tissue library, pancreas
Content: genes co-expressed with the factor in samples of this tissue

Co-expressed genes (300):
NUF2, RUMY3, SHCBP1, HMMR, DTL, TFAP2A, DLGAP5, ACOT7, NCAPG, CDCA2, CKAP2, GINS4, NEK2, KIF18A, MND1, CCNA2, DHFR, FAM86JP, NDC80, SIX4, GART, CDCA7, DLX1, GPSM2, NUSAP1,
TTK, KIF14, RAD51AP1, WDHD1, CYB5B, MCM10, HASPIN, NDC1, TOP2A, RAET1K, PARPBP, PLK4, KIF20B, PAICS, KIF2C, MYC, KIF11, BUB1, ASPM, AURKA, UBE2C, CDC25C, DONSON, MCM6, SEMA3A,
CSE1L, DEPDC1, RFWD3, CHEK2, TRIP13, FOXD2, EME1, MCM7, RFC3, ESCO2, DUXAP8, CBY2, THOC3, HJURP, CDK1, RUMY1, CKAP2L, INTS13, BCL2L12, ERCC6L, NOC3L, UHRF1, NCAPD2, NCAPH, C5orf34,
MASTL, PRPS2, PBK, RP11-545J16.1, LMNB2, OTX1, KIF20A, ZNF887P, EPOP, SPACDR, BTN2A3P, COL6A4P1, AUNIP, RDM1, GINS1, SRPK1, MSH2, EPHX4, SLC5A3, NOB1, NUP155, ECT2, PRR11, UCK2, MTFR2,
SAE1, CENPN, MTHFD1, RP11-329A14.1, TCFL5, SASS6, FBXO5, LMNB1, MCIDAS, PHLDA1, WDR12, WDR75, DIAPH3, DSCC1, HOXB8, BUB1B, CENPA, GNL3LP1, CENPI, PMS2P10, CDC45, NRROS, NCAPG2, EXO1, SMC4,
RFC2, E2F8, KNSTRN, GCSHP5, NPM1, ANLN, RUVBL1, RAD54L, CCNB2, MCCC2, ATIC, CDC25B, RUVBL2, MRPL30, ZNF280A, AURKB, NT5E, TP53, PHF19, DLX4, CDC20P1, RAD54B, RAD51, ZW10, LIN9,
SLCO1B3, SLC25A15, ORC1, CHEK1, RHEBL1, ICAM5, RTTN, DKC1, MELK, TYMS, TUFM, PIMREG, DBF4, LAS1L, CKAP5, NCAPD3, KIF23, APOBEC3C, DSN1, NEMP2, NKX2-5, SPC24, FOXM1, RACGAP1, KIF4A,
SGO2, PCNA, DARS2, PPAT, PSRC1, CCNB1, CIT, MAD2L1, SKA1, PPIA, PHB2, KIFC1, RP11-312J18.5, RUMY4, KPNA2, SHC3, BCAR3, SMS, AHCY, ARHGAP11A, STIL, ZIC5, CDCA4, BIRC5, UBE2E3,
PCOLCE2, BZW2, G2E3, YARS2, CCT3, HNRNPA1P10, MIS18A, PTTG1, CDCA8, ZNF217, CCNE1, HSPA8P1, C1QL4, KIF22, MRPL37, DHX33, MOK, OSR1, ALG10, PRDM8, EEF1E1P1, GNRH1, SLCO1B7, TUBG1, SAAL1,
GEMIN5, AIFM1, SMC2, AC083899.3, CDC6, TMPO, CDC20, SPAG5, BORA, RP11-321N4.5, EXOSC2, HOXB7, RP11-382N13.3, CCT4, RNASEH2A, RP11-575G13.2, GMPS, FAM86C2P, C9orf40, KCNIP3, RP11-390K5.1, RRP1B, CDCA7L, RP11-153M3.1, COLGALT1,
MCTS2, ADSS2, ARMC10P1, RPL35P5, CTD-2554C21.1, HENMT1, NEMP1, CDC25A, MRPS6, ALDH4A1, ORC5, TEAD4, IRX5, BLM, SKA2, MCM4, ADORA2B, TROAP, SHMT1, EMP3, CTA-313A17.3, EFTUD2, PDHA1, EEF1A1P4, TEX19,
RFC5, YBX1P1, ZMYM1, SKP2, RP11-78H18.2, TRAIP, PRC1, AC243687.1, RP11-77K12.1, ALDH7A1, CCDC77, CH17-264B6.4, PHB1, MYBL2, GLO1, CENPK, CIP2A, SUPT16HP1, SPDL1, ULBP3, PPIAP9, NOLC1, TAF5, SNTB2, CCDC15
